Hypersensitivity, Immediate
Homo sapiens, Comparative Toxicogenomics Database

Identifier: MESH:D006969

Marker or mechanism genes (9):
- FCER2 (Fc epsilon receptor II): PMID 22967010
- IL10 (interleukin 10): PMID 20485159
- IL13 (interleukin 13): PMID 20485159, 22967010
- IL18 (interleukin 18): PMID 22967010
- IL33 (interleukin 33): PMID 22967010
- IL4 (interleukin 4): PMID 12755381, 20485159, 22967010
- IL4R (interleukin 4 receptor): PMID 20485159
- MS4A2 (membrane spanning 4-domains A2): PMID 20485159
- PLA2G7 (phospholipase A2 group VII): PMID 10733466
